GeneRIF Biological Term Annotations
Organism: Homo sapiens
Source: Harmonizome
Statements describing functions of genes distilled from biomedical publications

drip150: ESR1, IRF9, MED14
microcysts: KRT12, MMP9, TIMP1
cx30: GJB2, GJB6, TP63
scd26: DPP4, TNFRSF8
p37x103: F7, SELE
somatomedin: PLAU, PLAUR, SERPINE1, VTN
popx2: KIF3A, MAPK1, MAPK3, PPM1E, PPM1F
traction: CENPE, CLASP1, CLASP2, SYNE1
p0049: MTHFR, TACSTD2, UCHL1
c10: ADRA2A, CYP3A4, LACRT, TLR3, WNT5A
pigea14: CBY1, PKD2
pch4: NR4A1, TSEN54
pafc: CTR9, KMT2A, PAF1
dance: FBLN5, LTBP2
lathosterol: APOE, PCSK9, SREBF1
gm6001: GP1BA, MMP9, PROCR, THBD
oligomerisation: CCL5, CFH, HHEX, TP53
pho: CASR, KCNH2, SLCO2A1
munc181: DYRK1A, STXBP1, STXBP2, STXBP3
dermatosis: CXCL1, FGFR3, FOXP3, PIK3CA
angular: BMP2, BMP4
mash2: ASCL2, CYP19A1, USF1, USF2
mir1552: MIR155, MIR200A
drb30202: HLA-DRB1, HLA-DRB3
opium: DRD2, IL1RN
msh1: MLH1, MSH2
mir1719b: MIR17, MIR19B1
hyperfibrinolysis: ANXA2, CPB2, F7, PLAT, PLAUR, PLG
pc63: HTT, XIAP
dutp: CASP3, DUT, PDIA2, TNFRSF10B, TNFSF10
